# PMC5730046 F3

Organism: Homo sapiens
Source: Enrichr library PFOCR Pathways 2023
Set type: genes read from a pathway figure of a published paper
Resource: https://pfocr.wikipathways.org/

Genes (26):
- SLC2A1 (solute carrier family 2 member 1)
- GCK (glucokinase)
- TPI1 (triosephosphate isomerase 1)
- RPE (ribulose-5-phosphate-3-epimerase)
- FLNB (filamin B)
- G6PD (glucose-6-phosphate dehydrogenase)
- GAPDH (glyceraldehyde-3-phosphate dehydrogenase)
- PGK1 (phosphoglycerate kinase 1)
- RPIA (ribose 5-phosphate isomerase A)
- GAPDH-PS15
- GPI (glucose-6-phosphate isomerase)
- PKLR (pyruvate kinase L/R)
- PCX
- PGAM2 (phosphoglycerate mutase 2)
- G6PC1 (glucose-6-phosphatase catalytic subunit 1)
- FH (fumarate hydratase)
- PC (pyruvate carboxylase)
- OGDH (oxoglutarate dehydrogenase)
- PGD (phosphogluconate dehydrogenase)
- TKT (transketolase)
- MDH2 (malate dehydrogenase 2)
- ME1 (malic enzyme 1)
- G6PDX
- PIGQ (phosphatidylinositol glycan anchor biosynthesis class Q)
- PRKAA1 (protein kinase AMP-activated catalytic subunit alpha 1)
- HK3 (hexokinase 3)

Study: PMC5730046
